Organism: Candida dubliniensis CD36
Source: Gene Ontology annotations
Aspect: biological process
Evidence codes: IEA electronic annotation

Genes annotated directly (1):
- CD36_64604 (aspartate/glutamate transporter): acts upstream of or within, IEA

GO term: L-arginine transmembrane import into vacuole
The directed movement of L-arginine into the vacuole across the vacuolar membrane.
Identifier: GO:0090518
Synonyms: vacuolar arginine import
Parent terms: is a basic amino acid transmembrane import into vacuole; is a L-arginine transmembrane transport
